Compound: RS-25344
Species: Homo sapiens
Database: Probes & Drugs

Targets (4):
- PDE4C (phosphodiesterase 4C): inhibitor; biochemical pActivity 8.1
- PDE4A (phosphodiesterase 4A): inhibitor; biochemical pActivity 7.2; cellular pActivity 7.77
- PDE4B (phosphodiesterase 4B): inhibitor; biochemical pActivity 6.5
- PDE4D (phosphodiesterase 4D): inhibitor; biochemical pActivity 8.4
